Organism: Danio rerio
Source: Gene Ontology annotations
Aspect: molecular function
Evidence codes: IBA biological aspect of ancestor

Genes annotated directly (1):
- sting1 (stimulator of interferon response cGAMP interactor 1): enables, IBA

GO term: cyclic-di-GMP binding
Binding to cyclic-di-GMP, cyclic dimeric guanosine monophosphate.
Identifier: GO:0035438
Synonyms: 3',5'-cyclic di-GMP binding; c-di-GMP binding; cyclic dinucleotide di-GMP binding
Parent terms: is a cyclic nucleotide binding; is a guanyl ribonucleotide binding; is a anion binding
